ZNF205 (zinc finger protein 205)
Homo sapiens, ChEA3 tissue library, upper GI

Content: genes co-expressed with the factor in samples of this tissue

Co-expressed genes (300):
RP11-104G3.2, NBEAP3, ULK4P2, ZBTB45P2, RP11-27I1.4, PSPC1P1, GAPDHS, NDUFV2P1, ENPP7P1, PCBP2, AC093724.2, IFNWP19, HCG27, ACTG1P10, KRT8P46, RP11-274B21.2, OVCA2, ZBTB32, FAM25G, AC068279.3, GS1-259H13.13, POLDIP2, FAM91A3P, TP53TG3D, TRIM17,
CYP27B1, RP11-551L14.8, RIOX1, FDPSP7, TUBA3D, IL9RP3, ZBTB45P1, RP11-403I13.4, E2F4, CPSF1P1, DUXAP8, CDRT15P1, NLRP3P1, FMO2, KRT18P7, OR2C3, IGHE, HCG4P7, RP11-23J9.7, CSPG4P11, CDRT15, HNRNPA1P7, RNF2P1, ALDH3B2, CTD-2575K13.6,
GPR78, RP11-495P10.10, SPTLC1P1, BMS1P3, SPDYE18, RP11-346M5.1, TBC1D3B, LRRC37A15P, MALL, LDHAL6B, HCG22, CALML3, RP11-55J15.2, RP11-73B2.6, AC010547.9, XXBAC-BPG181B23.6, AC027682.1, RP3-465N24.5, PRSS51, HPD, RP11-262H14.11, OPLAH, RP11-508N22.9, RP11-145E5.5, RP11-322E11.6,
RP11-723O4.3, RP11-50E11.2, BEND3P3, UBE2L4, TSSK1B, CYP4F25P, NUP210P3, DDIT4L, MAL2, RP11-274B21.13, PTCHD3P1, CATSPERZ, RP11-77K12.5, NBPF7P, SPDYE2B, CYP4F23P, RAB1B, SNX18P26, CTD-2547E10.6, RPL23AP1, FAM25BP, MYBPC1, TSSK2, RP11-392E22.5, BMS1P7,
RP11-100G15.12, PDZK1P1, RP11-404P21.9, KRT18P60, PCBP2P1, RP11-690I21.3, CTC-250P20.2, SAA2-SAA4, AL450992.6, AC096579.13, ANKRD20A17P, AGAP13P, XXBAC-BPG32J3.20, RP11-69H7.2, RP11-141C7.5, RP11-236F9.2, LRRC37A6P, RP11-343C2.9, TUBA3E, MED28P7, RBBP4P2, GPR79P, TPBGL, RP11-403P17.5, CH17-478G19.2,
IFITM4P, SAA4, CLDN34, OS9, AC010642.2, RP11-84A14.6, UBE2L2, RP11-369J21.13, RP11-885B4.2, RP11-702H23.2, ADAM21, PGBD4P3, AP002884.2, KRT37, KRTAP5-2, RP11-192N10.2, AQP2, CAPN3, ACOT6, SIGLEC22P, AC007228.8, C3orf80, PPP1R2P1, SIGLEC6, AC003958.1,
KRT41P, AC018804.6, VWFP1, RP11-403I13.9, CTD-2285G11.1, WHR1B, IGKJ2, VPS11, ADPRHL1, OR5BK1P, RP11-58C22.1, TRGV2, DEFB109B, TRBV27, IGKJ1, MT1DP, RP11-23J9.6, AP005242.1, ZNF705EP, AC007272.3, RP3-511B24.5, TRGV5, KCNK4, NUS1P2, CYP4A26P,
RP11-303G3.6, HHATL, DPPA2P4, SFTA3, CSAG3, RP11-15B24.3, C5orf67, LDC1P, GRIFIN, AC131097.4, EIF4BP2, RP11-1036E20.7, ENPP7P4, OR7E28P, RP5-1173I20.1, ANTXRL, OR6E1P, NBPF5P, RP11-1221G12.2, ANTXRLP1, AC012501.3, GCSHP3, LA16C-60H5.7, AC092835.2, MRPS6P2,
AC007389.1, RP11-403F21.4, OR8T1P, BP-2171C21.2, AC114737.3, REG3G, RP11-96A1.4, OR1H1P, PARP4P3, RP11-645C24.4, IGKJ4, RAB40AL, AC004381.8, IMPA1P1, RBMY2BP, TMSB4XP6, CTD-2313N18.7, RNY4P13, ST3GAL1P1, UHRF2P1, SYNM, CSPG4P13, TRGV4, KRT8P47, RP11-231I13.2,
IGHGP, NRN1L, DPYS, RP11-119F19.4, FAM90A12, ANKRD18CP, RP11-65N13.6, AC055876.1, RP11-193F5.4, RBMY2CP, RBMY2DP, TRGV1, RP11-848G14.2, RP11-119D9.4, PKD1L3, RP11-402G3.5, OOSP1, OR52V1P, TTN, RNF126P1, AC243587.1, HMGN2P5, AC073464.7, AC144568.4, CPO,
RP11-157L3.6, OR5BT1P, RP11-106M3.2, MYOT, C3orf85, OR5BA1P, MUC22, CICP16, BMS1P21, CYP2G1P, IGKV3OR2-268, CACNA1S, AKR1C8, UOX, HSD3BP5, MAGEB17, RP11-10K17.3, RP11-506K19.1, RPL29P23, RP5-1065J22.4, UBE2Q2P11, AF001550.9, SPATA20P1, PDPK2P, HMGN2P27,
FAM25C, RP11-402G3.3, YTHDF3, ARHGEF25, UMOD, RP11-496I2.5, TRGV3, RP11-12A20.11, FRG2KP, SYT14P1, RP11-119J18.1, FAM187B2P, CICP4, TEX14BP, RP13-210D15.9, LILRA3, MT1X, RP11-132M7.2, SULT1A3, SLC6A21P, FAM238A, LMOD1, CD101, HMCN2, ORM1
